Organism: Caenorhabditis elegans
Source: WormEnrichr library GO Biological Process GeneRIF
Set type: genes linked to the term through PubMed papers that mention both

Genes (23):
atgl-1 cebp-1 cng-1 cng-3 daf-11 dop-3 egl-4 ets-4 gcy-14 gcy-8 glb-5 gpa-3 hif-1 hsf-1 kcc-3 kin-1 lat-1 lid-1 odr-1 prmt-5 sacy-1 svh-2 tax-4

Gene list: cyclic nucleotide metabolic process (GO:0009187)
